int1DR
Caenorhabditis elegans, WormBase anatomy annotations

Intestinal cell

Identifier: WBbt:0004356
Parent terms: is a intestinal cell

Genes expressed here (15):
- clec-4 (C-type LECtin): WBPaper00061236
- clec-42 (Deleted in malignant brain tumors 1 protein-like): WBPaper00061236
- clec-43 (CUB domain-containing protein): WBPaper00061236
- cpr-1 (Gut-specific cysteine proteinase): WBPaper00003232
- elt-2 (Transcription factor elt-2): WBPaper00003129
- F53H8.3 (Major facilitator superfamily (MFS) profile domain-containing protein): WBPaper00005281
- gly-14 (Alpha-1,3-mannosyl-glycoprotein 2-beta-N-acetylglucosaminyltransferase): WBPaper00003352
- hcp-3 (Histone H3-like centromeric protein hcp-3): uncertain, WBPaper00005281
- K04F10.2 (Protein KATNIP homolog): WBPaper00049039
- mir-240 (ncRNA): WBPaper00041724
- mir-786 (ncRNA): WBPaper00041724
- nhr-178 (Nuclear Hormone Receptor family): WBPaper00036254
- nhr-79 (Nuclear hormone receptor family member nhr-79;Nuclear receptor domain-containing protein): WBPaper00005281
- rpl-5 (Large ribosomal subunit protein uL18): WBPaper00005281
- srh-2 (G protein-coupled receptor;Serpentine Receptor, class H): WBPaper00002197
